TG(18:3(6Z,9Z,12Z)/18:2(9Z,12Z)/o-18:0)
Homo sapiens, Harmonizome dataset HMDB Metabolites of Enzymes

Link: http://www.hmdb.ca/metabolites/HMDB53068
Set type: metabolite
Association: protein-metabolite associations by manual literature curation
Measurement: association by literature curation

Genes (34):
- APOA1 (apolipoprotein A1)
- APOA4 (apolipoprotein A4)
- APOA5 (apolipoprotein A5)
- APOB (apolipoprotein B)
- APOC3 (apolipoprotein C3)
- APOE (apolipoprotein E)
- CD36 (CD36 molecule (CD36 blood group))
- CEL (carboxyl ester lipase)
- CES1 (carboxylesterase 1)
- CETP (cholesteryl ester transfer protein)
- CPT1A (carnitine palmitoyltransferase 1A)
- CPT1B (carnitine palmitoyltransferase 1B)
- CPT2 (carnitine palmitoyltransferase 2)
- DGAT1 (diacylglycerol O-acyltransferase 1)
- DGAT2 (diacylglycerol O-acyltransferase 2)
- LIPA (lipase A, lysosomal acid type)
- LIPC (lipase C, hepatic type)
- LIPE (lipase E, hormone sensitive type)
- LIPF (lipase F, gastric type)
- LIPG (lipase G, endothelial type)
- LPL (lipoprotein lipase)
- MGLL (monoglyceride lipase)
- MOGAT1 (monoacylglycerol O-acyltransferase 1)
- MOGAT2 (monoacylglycerol O-acyltransferase 2)
- MOGAT3 (monoacylglycerol O-acyltransferase 3)
- MTTP (microsomal triglyceride transfer protein)
- P4HB (prolyl 4-hydroxylase subunit beta)
- PLB1 (phospholipase B1)
- PNLIP (pancreatic lipase)
- PNLIPRP1 (pancreatic lipase related protein 1)
- PNLIPRP2 (pancreatic lipase related protein 2 (gene/pseudogene))
- PNPLA3 (patatin like domain 3, 1-acylglycerol-3-phosphate O-acyltransferase)
- PNPLA4 (patatin like domain 4, phospholipase and triacylglycerol lipase)
- SLC27A1 (solute carrier family 27 member 1)
